Transcription factor: PML (PML nuclear body scaffold)
Organism: Homo sapiens
Source: TFLink, small- and large-scale evidence (part 2 of 3)

Targets, continued:
GTPBP1, GTPBP10, GTPBP2, GTPBP3, GTPBP4, GTPBP6, GTPBP8, GTSE1, GTSF1, GUCD1, GUF1, GUK1, GULP1, GUSB, GVQW3, GXYLT1, GYG1, GYPA, GYPB, GYPC, GYPE, GYS1, GZF1, H1-0, H1-10,
H1-2, H1-3, H1-4, H1-5, H2AC1, H2AC11, H2AC12, H2AC14, H2AC18, H2AC20, H2AC21, H2AC25, H2AC4, H2AC6, H2AC7, H2AJ, H2AX, H2AZ1, H2AZ2, H2BC1, H2BC11, H2BC12, H2BC13, H2BC14, H2BC15,
H2BC17, H2BC18, H2BC21, H2BC26, H2BC3, H2BC4, H2BC5, H2BC9, H2BK1, H3-3A, H3C1, H3C15, H4C1, H6PD, HACD2, HACD3, HACE1, HACL1, HADH, HADHA, HAGH, HAGHL, HAND2, HAP1, HAPSTR1,
HARBI1, HARS1, HARS2, HASPIN, HAT1, HAUS1, HAUS2, HAUS3, HAUS4, HAUS5, HAUS6, HAVCR2, HAX1, HBD, HBE1, HBEGF, HBG1, HBG2, HBP1, HBQ1, HBS1L, HCCS, HCFC1, HCFC1R1, HCFC2,
HCK, HCLS1, HCN3, HCST, HDAC1, HDAC11, HDAC2, HDAC3, HDAC4, HDAC5, HDAC6, HDAC7, HDAC8, HDDC2, HDDC3, HDGF, HDGFL2, HDGFL3, HDHD2, HDHD3, HDIP1, HEATR1, HEATR5A, HEATR5B, HEATR6,
HEBP1, HEBP2, HECA, HECTD1, HECTD2, HECTD3, HECTD4, HELB, HELLS, HELQ, HELZ, HELZ2, HEMGN, HEMK1, HEMK2, HEPACAM2, HEPH, HERC1, HERC3, HERPUD1, HERPUD2, HES1, HES2, HES4, HES6,
HESX1, HEXA, HEXB, HEXD, HEXIM1, HEXIM2, HEY2, HFM1, HGD, HGH1, HGSNAT, HHEX, HHIP, HIBADH, HIBCH, HID1, HIF1A, HIF1AN, HIGD1A, HIGD2A, HIGD2B, HIKESHI, HILPDA, HINFP, HINT1,
HINT2, HINT3, HIP1, HIPK1, HIPK2, HIRA, HIVEP1, HIVEP3, HJURP, HJV, HK1, HK3, HLA-A, HLA-B, HLA-C, HLA-DMA, HLA-DMB, HLA-DOA, HLA-DPA1, HLA-DPB1, HLA-DQA1, HLA-DRA, HLA-DRB1, HLA-DRB5, HLCS,
HLF, HLTF, HLX, HM13, HMBOX1, HMBS, HMCES, HMG20A, HMG20B, HMGA1, HMGB1, HMGB2, HMGCL, HMGCS1, HMGN1, HMGN2, HMGN3, HMGN4, HMGN5, HMGXB3, HMGXB4, HMMR, HMOX2, HMSD, HMX3,
HNMT, HNRNPA0, HNRNPA1, HNRNPA2B1, HNRNPA3, HNRNPAB, HNRNPC, HNRNPD, HNRNPDL, HNRNPF, HNRNPH1, HNRNPH2, HNRNPH3, HNRNPK, HNRNPL, HNRNPLL, HNRNPM, HNRNPR, HNRNPU, HNRNPUL1, HNRNPUL2, HNRNPUL2-BSCL2, HOMER1, HOMER2, HOMEZ,
HOOK1, HOOK2, HOOK3, HOXA4, HOXB2, HOXB3, HOXB4, HOXB6, HOXB7, HOXB9, HOXC6, HOXC9, HOXD1, HP1BP3, HPCAL1, HPDL, HPF1, HPRT1, HPS1, HPS3, HPS4, HPS5, HPS6, HRAS, HRC,
HROB, HS1BP3, HS2ST1, HS3ST3A1, HS3ST3B1, HS6ST3, HSCB, HSD11B1L, HSD17B10, HSD17B11, HSD17B4, HSD17B6, HSD17B8, HSD3B7, HSDL1, HSDL2, HSF1, HSF2BP, HSF4, HSP90AA1, HSP90AB1, HSP90B1, HSPA13, HSPA14, HSPA1A,
HSPA1B, HSPA1L, HSPA2, HSPA4, HSPA4L, HSPA5, HSPA6, HSPA8, HSPA9, HSPB1, HSPB2, HSPB2-C11orf52, HSPB6, HSPBAP1, HSPBP1, HSPD1, HSPE1, HSPE1-MOB4, HSPH1, HTATIP2, HTD2, HTR5A, HTRA2, HTT, HUS1,
HUWE1, HYAL3, HYCC1, HYCC2, HYI, HYKK, HYLS1, HYOU1, HYPK, IARS1, IARS2, IBA57, IBTK, ICA1, ICAM1, ICAM2, ICAM4, ICAM5, ICE2, ICMT, ID1, ID2, ID3, ID4, IDE,
IDH1, IDH2, IDH3A, IDH3B, IDI1, IDNK, IDS, IDUA, IER2, IER3, IER3IP1, IER5, IER5L, IFI16, IFI27L1, IFI30, IFI35, IFI6, IFIH1, IFIT1, IFIT3, IFIT5, IFITM10, IFITM2, IFITM3,
IFNAR1, IFNB1, IFNGR1, IFRD1, IFT122, IFT140, IFT172, IFT20, IFT22, IFT25, IFT38, IFT46, IFT52, IFT56, IFT57, IFT70A, IFT70B, IFT74, IFT80, IGDCC4, IGF1, IGF1R, IGF2BP1, IGF2BP2, IGF2BP3,
IGF2R, IGFBP4, IGFBP5, IGFLR1, IGHA1, IGHD3-10, IGHD3-9, IGHD5-12, IGHJ4, IGHJ5, IGHJ6, IGHMBP2, IGHV3-21, IGLC2, IGLJ3, IGLV2-14, IGLV2-33, IGLV3-19, IGLV3-22, IGLV4-69, IGLV6-57, IGSF3, IK, IKBIP, IKBKB,
IKZF2, IKZF3, IKZF4, IKZF5, IL10RA, IL10RB, IL12RB1, IL13RA1, IL17D, IL17RA, IL17RB, IL17RC, IL17RD, IL18RAP, IL1R1, IL1RAP, IL23A, IL23R, IL27RA, IL4, IL40, IL4I1, IL5, IL5RA, IL6ST,
ILF2, ILF3, ILK, ILKAP, ILRUN, IMMP1L, IMMP2L, IMMT, IMP3, IMP4, IMPA1, IMPA2, IMPACT, IMPDH1, IMPDH2, INAFM1, INAFM2, INCENP, ING1, ING2, ING3, ING4, ING5, INKA1, INO80,
INO80B, INO80B-WBP1, INO80C, INO80D, INPP4A, INPP5A, INPP5B, INPP5E, INPP5F, INPP5K, INPPL1, INSIG1, INTS1, INTS10, INTS11, INTS12, INTS13, INTS14, INTS15, INTS2, INTS3, INTS4, INTS5, INTS6, INTS6L,
INTS7, INTS8, INTS9, INTU, INVS, IP6K1, IP6K2, IPMK, IPO11, IPO13, IPO4, IPO5, IPO7, IPO8, IPO9, IPPK, IQANK1, IQCB1, IQCC, IQCH, IQCN, IQGAP1, IQGAP2, IQGAP3, IQSEC1,
IQUB, IRAK1BP1, IRAK4, IREB2, IRF1, IRF2, IRF2BP1, IRF2BP2, IRF2BPL, IRF3, IRF4, IRF6, IRF7, IRF9, IRGQ, IRS1, IRS2, IRX2, IRX2-DT, IRX5, ISCA1, ISCA2, ISCU, ISG15, ISG20,
ISG20L2, ISL2, ISLR2, ISOC1, IST1, ISY1, ISYNA1, ITCH, ITFG1, ITFG2, ITGA10, ITGA2B, ITGA3, ITGA7, ITGAE, ITGAL, ITGAV, ITGB1, ITGB1BP1, ITGB1BP2, ITGB3BP, ITGB4, ITGB5, ITGB7, ITGB8,
ITK, ITM2A, ITPA, ITPKA, ITPKB, ITPKC, ITPR1, ITPR2, ITPRID2, ITPRIP, ITPRIPL1, ITSN1, ITSN2, IVD, IVL, IVNS1ABP, IWS1, IZUMO1, IZUMO4, JADE1, JADE2, JADE3, JAG1, JAGN1, JAK1,
JAK2, JARID2, JCHAIN, JDP2, JKAMP, JMJD1C, JMJD4, JMJD6, JMJD7, JMJD8, JMY, JOSD1, JOSD2, JPT1, JPT2, JRK, JRKL, JSRP1, JTB, JUN, JUNB, JUND, JUP, KANK1, KANK2,
KANSL1, KANSL1L, KANSL2, KANSL3, KANTR, KARS1, KASH5, KAT14, KAT2B, KAT5, KAT6A, KAT6B, KAT7, KAT8, KATNA1, KATNAL1, KATNAL2, KATNB1, KATNBL1, KATNIP, KAZALD1, KAZN, KBTBD2, KBTBD3, KBTBD4,
KBTBD6, KBTBD7, KBTBD8, KCMF1, KCNAB3, KCNC3, KCND1, KCND2, KCNE5, KCNG1, KCNG3, KCNH5, KCNH6, KCNJ6, KCNK1, KCNK5, KCNK6, KCNRG, KCTD10, KCTD11, KCTD13, KCTD15, KCTD16, KCTD18, KCTD2,
KCTD20, KCTD3, KCTD5, KCTD7, KCTD9, KDELR1, KDELR2, KDELR3, KDF1, KDM1A, KDM1B, KDM2A, KDM2B, KDM3A, KDM3B, KDM4A, KDM4B, KDM4C, KDM4D, KDM5A, KDM5B, KDM5C, KDM6A, KDM7A, KDSR,
KEAP1, KEL, KGD4, KHDC1, KHDC4, KHDRBS1, KHK, KHNYN, KHSRP, KIAA0040, KIAA0319L, KIAA0513, KIAA0586, KIAA0753, KIAA0825, KIAA1143, KIAA1191, KIAA1328, KIAA1586, KIAA1671, KIAA1958, KIAA2013, KICS2, KIDINS220, KIF11,
KIF13A, KIF13B, KIF14, KIF15, KIF16B, KIF18A, KIF18B, KIF1B, KIF1C, KIF20A, KIF20B, KIF21A, KIF22, KIF23, KIF27, KIF2A, KIF2C, KIF3B, KIF4A, KIF5B, KIFBP, KIFC1, KIFC2, KIN, KISS1R,
KITLG, KIZ, KLC1, KLC2, KLC4, KLF1, KLF10, KLF13, KLF16, KLF3, KLF4, KLF6, KLF7, KLHDC1, KLHDC10, KLHDC2, KLHDC3, KLHDC4, KLHDC8A, KLHDC8B, KLHL11, KLHL12, KLHL17, KLHL18, KLHL2,
KLHL20, KLHL21, KLHL22, KLHL23, KLHL24, KLHL26, KLHL27, KLHL32, KLHL36, KLHL4, KLHL42, KLHL5, KLHL6, KLHL7, KLHL8, KLHL9, KLLN, KLRG1, KLRK1, KMO, KMT2A, KMT2B, KMT2C, KMT2D, KMT2E,
KMT5A, KMT5B, KMT5C, KNL1, KNOP1, KNSTRN, KNTC1, KPNA1, KPNA2, KPNA3, KPNA4, KPNA5, KPNA6, KPNB1, KPTN, KRABD2, KRABD3, KRABD4, KRABD5, KRAS, KRCC1, KREMEN2, KRI1, KRIT1, KRR1,
KRT10, KRT10-AS1, KRT15, KRT18, KRT19, KRT2, KRT3, KRT77, KRT8, KRT80, KRTAP10-6, KRTAP2-3, KRTAP2-4, KRTCAP3, KSR1, KSR2, KTI12, KXD1, KYAT1, KYAT3, L2HGDH, L3HYPDH, L3MBTL1, LACTB, LACTB2,
LAMA5, LAMB2, LAMP1, LAMP2, LAMTOR1, LAMTOR2, LAMTOR3, LAMTOR4, LAMTOR5, LANCL1, LAP3, LAPTM4A, LAPTM4B, LARP1, LARP1B, LARP4, LARP4B, LARP7, LARS1, LARS2, LAS1L, LASP1, LAT2, LATS1, LATS2,
LBH, LBHD1, LBR, LBX2, LCA5, LCA5L, LCK, LCLAT1, LCMT1, LCMT2, LCOR, LCORL, LCP1, LCT, LDAH, LDB1, LDHA, LDHB, LDHD, LDLR, LDLRAP1, LDOC1, LEAP2, LEMD2, LEMD3,
LENEP, LENG1, LENG8, LEO1, LEPR, LEPROT, LEPROTL1, LETM1, LETM2, LETMD1, LFNG, LGALS12, LGALS3, LGMN, LGR4, LHB, LHFPL2, LHPP, LHX1, LHX3, LIAS, LIAT1, LIFR, LIG3, LIG4,
LILRA2, LILRB1, LIMA1, LIMCH1, LIMK2, LIMS1, LIN37, LIN54, LIN7C, LIN9, LINC02693, LIPA, LIPC, LIPT1, LIPT2, LLGL2, LLPH, LMAN2, LMAN2L, LMBR1, LMBR1L, LMBRD1, LMBRD2, LMF1, LMF2,
LMLN, LMNA, LMNB1, LMNB2, LMNTD2, LMO2, LMO4, LMTK2, LMTK3, LMX1B, LNP1, LNPEP, LNPK, LNX2, LOC102723971, LOC112694756, LOC402624, LOC645967, LOC730098, LONP1, LONP2, LONRF1, LPAR2, LPCAT1, LPCAT2,
LPCAT3, LPCAT4, LPGAT1, LPIN1, LPIN2, LPIN3, LPXN, LRATD1, LRATD2, LRBA, LRCH3, LRCH4, LRFN4, LRIF1, LRIG1, LRIG2, LRMDA, LRP1, LRP10, LRP11, LRP12, LRP2BP, LRP3, LRP4, LRP5L,
LRP6, LRPAP1, LRPPRC, LRR1, LRRC1, LRRC14, LRRC20, LRRC23, LRRC24, LRRC27, LRRC28, LRRC37A3, LRRC37B, LRRC40, LRRC41, LRRC42, LRRC45, LRRC46, LRRC47, LRRC56, LRRC57, LRRC58, LRRC59, LRRC61, LRRC63,
LRRC73, LRRC8A, LRRC8B, LRRC8D, LRRC8E, LRRCC1, LRRFIP2, LRRIQ3, LRRK1, LRSAM1, LRTOMT, LRWD1, LSG1, LSM1, LSM10, LSM11, LSM12, LSM14A, LSM14B, LSM2, LSM3, LSM4, LSM5, LSM6, LSM7,
LSM8, LSP1, LSR, LSS, LTA4H, LTAP1, LTBP1, LTBP4, LTBR, LTN1, LTO1, LTV1, LUC7L, LUC7L2, LUC7L3, LURAP1L, LUZP1, LXN, LY75, LY86, LY9, LYAR, LYL1, LYN, LYPD3,
LYPD5, LYPD6, LYPLA1, LYPLA2, LYPLAL1, LYRM2, LYRM4, LYRM7, LYSET, LYSMD1, LYSMD2, LYSMD3, LYSMD4, LYST, LZIC, LZTFL1, LZTR1, LZTS2, LZTS3, M6PR, MACC1, MACIR, MACO1, MACROD1, MACROH2A1,
MAD1L1, MAD2L1, MAD2L1BP, MAD2L2, MADCAM1, MADD, MAEA, MAF1, MAFB, MAFG, MAFK, MAGEA1, MAGEB2, MAGEC1, MAGEC2, MAGEF1, MAGI3, MAGOH, MAGOHB, MAGT1, MAIP1, MAK, MAK16, MALSU1, MAMDC4,
MAML1, MAML2, MAML3, MAMSTR, MAN1A1, MAN1A2, MAN1B1, MAN2A1, MAN2A2, MAN2B1, MAN2B2, MAN2C1, MANBA, MANBAL, MANEA, MANF, MAP1A, MAP1LC3B, MAP1S, MAP2, MAP2K1, MAP2K2, MAP2K3, MAP2K4, MAP2K5,
MAP2K7, MAP3K1, MAP3K11, MAP3K12, MAP3K13, MAP3K14, MAP3K20, MAP3K21, MAP3K3, MAP3K4, MAP3K5, MAP3K6, MAP3K7, MAP3K8, MAP4, MAP4K1, MAP4K2, MAP4K3, MAP4K5, MAP7D1, MAPDA, MAPK1, MAPK14, MAPK1IP1L, MAPK3,
MAPK6, MAPK7, MAPK8, MAPK8IP3, MAPK9, MAPKAP1, MAPKAPK3, MAPKAPK5, MAPKBP1, MAPRE2, MAPRE3, MAPT, MARCHF10, MARCHF2, MARCHF3, MARCHF5, MARCHF6, MARCHF7, MARCHF8, MARCKS, MARF1, MARK2, MARK3, MARK4, MARS2,
MARVELD2, MARVELD3, MASP2, MAST4, MASTL, MAT2A, MAT2B, MATCAP2, MATR3, MAU2, MAVS, MAZ, MB21D2, MBD1, MBD2, MBD3, MBD3L1, MBD4, MBD5, MBD6, MBIP, MBLAC1, MBLAC2, MBNL1, MBNL2,
MBNL3, MBOAT1, MBOAT2, MBOAT4, MBOAT7, MBTD1, MBTPS1, MBTPS2, MC1R, MCAM, MCAT, MCCC2, MCEE, MCF2L2, MCFD2, MCIDAS, MCL1, MCM10, MCM2, MCM3, MCM3AP, MCM4, MCM5, MCM6, MCM7,
MCM8, MCM9, MCMBP, MCOLN1, MCOLN3, MCPH1, MCRIP1, MCRIP2, MCRS1, MCTP1, MCTS1, MCU, MCUB, MCUR1, MDC1, MDH1, MDH1B, MDH2, MDK, MDM2, MDM4, MDN1, MDP1, ME1, MEAF6,
MECOM, MECR, MED1, MED10, MED11, MED12, MED12L, MED13, MED13L, MED14, MED15, MED16, MED17, MED18, MED19, MED20, MED21, MED22, MED23, MED24, MED25, MED26, MED28, MED29, MED30,
MED31, MED4, MED6, MED7, MED8, MED9, MEF2A, MEF2B, MEF2D, MEGF6, MEGF8, MEGF9, MEIG1, MEIOB, MEIS1, MEIS2, MELK, MELTF, MEMO1, MEPCE, MESD, MESP2, METAP1, METAP1D, METAP2,
METRNL, METTL1, METTL13, METTL14, METTL15, METTL16, METTL17, METTL18, METTL21A, METTL22, METTL23, METTL25, METTL25B, METTL26, METTL27, METTL2A, METTL2B, METTL3, METTL4, METTL5, METTL6, METTL8, METTL9, MEX3A, MEX3B,
MEX3C, MEX3D, MFAP1, MFAP3, MFAP3L, MFF, MFGE8, MFN1, MFN2, MFSD1, MFSD11, MFSD12, MFSD6, MFSD6L, MFSD8, MGAT1, MGAT2, MGAT4A, MGAT4B, MGAT5, MGME1, MGMT, MGRN1, MGST1, MGST2,
MGST3, MIA3, MIB1, MIB2, MICAL2, MICAL3, MICALL2, MICB, MICOS10, MICOS10-NBL1, MICU1, MICU2, MICU3, MID1IP1, MIDEAS, MIDN, MIEF2, MIEN1, MIER1, MIER2, MIF, MIF4GD, MIGA1, MIGA2, MIIP,
MIMS1, MINDY1, MINDY2, MINDY3, MINDY4, MINK1, MINPP1, MIOS, MIPEP, MIPOL1, MIS12, MIS18A, MIS18BP1, MISFA, MISO1, MISP3, MITD1, MITF, MIX23, MKI67, MKKS, MKLN1, MKNK1, MKNK2, MKRN1,
MKRN2, MKRN2OS, MKRN3, MKS1, MLEC, MLF1, MLH1, MLH3, MLKL, MLLT10, MLLT11, MLLT6, MLPH, MLST8, MLX, MLXIP, MLXIPL, MLYCD, MMAB, MMACHC, MMADHC, MMP11, MMP14, MMP15, MMP17,
MMP19, MMP24OS, MMRN2, MMS19, MMS22L, MMUT, MNAT1, MND1, MNDA, MNMIP1, MNS1, MNT, MNX1, MOAP1, MOB1A, MOB1B, MOB4, MOCOS, MOCS1, MOCS2, MOCS3, MOGS, MON1A, MON1B, MON2,
MORC1, MORC2, MORC3, MORC4, MORF4L2, MORN1, MORN2, MORN5, MOSPD1, MOSPD2, MOSPD3, MOV10, MPC1, MPC2, MPDU1, MPDZ, MPEG1, MPHOSPH10, MPHOSPH6, MPHOSPH8, MPI, MPLKIP, MPND, MPPE1, MPST,
MPV17, MPV17L2, MPZL3, MR1, MRE11, MRFAP1, MRFAP1L1, MRGBP, MRI1, MRM1, MRM2, MRM3, MRNIP, MROH1, MRPL1, MRPL10, MRPL11, MRPL12, MRPL13, MRPL14, MRPL15, MRPL16, MRPL17, MRPL18, MRPL19,
MRPL2, MRPL20, MRPL21, MRPL22, MRPL24, MRPL27, MRPL28, MRPL3, MRPL30, MRPL32, MRPL33, MRPL34, MRPL35, MRPL36, MRPL37, MRPL38, MRPL39, MRPL4, MRPL40, MRPL42, MRPL43, MRPL44, MRPL46, MRPL47, MRPL48,
MRPL49, MRPL50, MRPL51, MRPL52, MRPL53, MRPL54, MRPL55, MRPL57, MRPL58, MRPL9, MRPS10, MRPS11, MRPS12, MRPS14, MRPS15, MRPS16, MRPS17, MRPS18A, MRPS18B, MRPS18C, MRPS2, MRPS21, MRPS22, MRPS23, MRPS24,
MRPS25, MRPS26, MRPS27, MRPS28, MRPS30, MRPS31, MRPS33, MRPS34, MRPS35, MRPS5, MRPS6, MRPS7, MRPS9, MRRF, MRS2, MRTFA, MRTFB, MRTO4, MS4A1, MS4A13, MS4A14, MS4A2, MS4A3, MS4A6A, MS4A7,
MSANTD1, MSANTD2, MSANTD3, MSANTD4, MSC, MSH2, MSH3, MSH4, MSH5, MSH6, MSI2, MSL1, MSL3, MSLNL, MSMO1, MSMP, MSRB1, MSRB2, MST1, MST1R, MSTO1, MSX1, MSX2, MT1X, MTA2,
MTBP, MTCH1, MTCH2, MTCP1, MTDH, MTERF1, MTERF2, MTERF3, MTERF4, MTF1, MTF2, MTFMT, MTFP1, MTFR1, MTFR1L, MTFR2, MTG1, MTG2, MTHFD1, MTHFD1L, MTHFD2, MTHFD2L, MTHFR, MTHFS, MTHFSD,
MTIF2, MTIF3, MTLN, MTMR10, MTMR11, MTMR12, MTMR14, MTMR3, MTMR4, MTMR8, MTMR9, MTNAP1, MTOR, MTPN, MTR, MTRES1, MTREX, MTRF1, MTRF1L, MTRFR, MTRNR2L1, MTRR, MTSS2, MTTP, MTUS1,
MTX1, MTX2, MTX3, MUC1, MUC12, MUL1, MUS81, MUTYH, MVB12A, MVD, MVK, MVP, MX2, MXD1, MXD4, MXI1, MYB, MYBBP1A, MYBL2, MYBPC2, MYBPHL, MYC, MYCBP, MYCBP2, MYCL,
MYD88, MYDGF, MYEOV, MYG1, MYH10, MYH9, MYL12A, MYL12B, MYL4, MYL5, MYL6, MYL6B, MYLIP, MYLK4, MYNN, MYO10, MYO15A, MYO18A, MYO18B, MYO19, MYO1D, MYO1E, MYO1G, MYO1H, MYO5B,
MYO5C, MYO6, MYO9A, MYO9B, MYOF, MYPOP, MYSM1, MZB1, MZF1, MZT1, MZT2A, MZT2B, N4BP1, N4BP2, N4BP2L2, N4BP3, NAA11, NAA15, NAA16, NAA20, NAA25, NAA30, NAA35, NAA38, NAA40,
NAA50, NAA60, NAA80, NAALADL2, NAB1, NAB2, NABP1, NABP2, NACA, NACC1, NADK, NADK2, NADSYN1, NAE1, NAF1, NAGA, NAGK, NAGLU, NAIF1, NAMPT, NANOS3, NANP, NANS, NAP1L1, NAP1L4,
NAPA, NAPB, NAPEPLD, NAPG, NAPRT, NARF, NARS1, NARS2, NASP, NAT1, NAT10, NAT14, NAT9, NATD1, NAV2, NAXD, NAXE, NBAS, NBEAL1, NBEAL2, NBL1, NBN, NBPF1, NBPF11, NBPF12,
NBPF14, NBPF3, NBR1, NCAM2, NCAPD2, NCAPD3, NCAPG, NCAPG2, NCAPH, NCAPH2, NCBP1, NCBP2, NCBP2AS2, NCBP3, NCDN, NCEH1, NCF4, NCK1, NCKAP1, NCKAP1L, NCKAP5L, NCKIPSD, NCLN, NCOA1, NCOA3,
NCOA4, NCOA5, NCOA6, NCOA7, NCOR1, NCOR2, NCR1, NCR3LG1, NCSTN, NDC80, NDE1, NDEL1, NDFIP1, NDFIP2, NDOR1, NDST2, NDUFA1, NDUFA10, NDUFA11, NDUFA12, NDUFA13, NDUFA2, NDUFA3, NDUFA6, NDUFA7,
NDUFA8, NDUFA9, NDUFAB1, NDUFAF1, NDUFAF2, NDUFAF3, NDUFAF4, NDUFAF5, NDUFAF6, NDUFAF7, NDUFAF8, NDUFB1, NDUFB10, NDUFB11, NDUFB2, NDUFB3, NDUFB4, NDUFB5, NDUFB6, NDUFB7, NDUFB8, NDUFB9, NDUFC1, NDUFC2, NDUFC2-KCTD14,
NDUFS1, NDUFS2, NDUFS3, NDUFS4, NDUFS5, NDUFS6, NDUFS7, NDUFS8, NDUFV1, NDUFV2, NDUFV3, NEBL, NECAB3, NECAP2, NECTIN1, NECTIN2, NEDD1, NEDD4, NEDD4L, NEDD9, NEIL1, NEIL2, NEIL3, NEK1, NEK11,
NEK2, NEK3, NEK4, NEK5, NEK7, NEK8, NEK9, NELFA, NELFB, NELFCD, NELFE, NEMF, NEMP1, NEMP2, NENF, NET1, NEU1, NEU3, NEURL1B, NEURL2, NEURL4, NF1, NF2, NFAT5, NFATC1,
NFATC2, NFATC3, NFE2, NFE2L1, NFE2L2, NFE2L3, NFIB, NFIC, NFIL3, NFIX, NFKB1, NFKB2, NFKBIA, NFKBIB, NFKBID, NFKBIE, NFKBIL1, NFKBIZ, NFRKB, NFS1, NFU1, NFX1, NFXL1, NFYA, NFYB,
NFYC, NGDN, NGFR, NGLY1, NGRN, NHEJ1, NHERF1, NHERF2, NHLRC2, NHLRC3, NHP2, NHSL1, NHSL3, NIBAN1, NIBAN3, NICN1, NICOL1, NID1, NIF3L1, NIFK, NIN, NINJ1, NINL, NIP7, NIPA1,
NIPA2, NIPAL1, NIPAL2, NIPAL3, NIPBL, NIPSNAP1, NIPSNAP2, NIPSNAP3A, NIPSNAP3B, NISCH, NIT1, NIT2, NKAIN1, NKAIN2, NKAIN4, NKAP, NKAPD1, NKIRAS1, NKIRAS2, NKRF, NKTR, NKX3-1, NLE1, NLGN2, NLGN3,
NLK, NLN, NLRP1, NLRP6, NMB, NMD3, NME1, NME2, NME3, NME6, NME7, NMI, NMNAT1, NMRAL1, NMRK1, NMT1, NMT2, NMU, NNMT, NNT, NOA1, NOAZFP, NOB1, NOC2L, NOC3L,
NOC4L, NOCT, NOD1, NOL10, NOL11, NOL12, NOL3, NOL6, NOL7, NOL8, NOL9, NOLC1, NOM1, NONO, NOP10, NOP14, NOP16, NOP2, NOP53, NOP56, NOP58, NOP9, NOPCHAP1, NOSIP, NOSTRIN,
NOTCH1, NOXA1, NOXO1, NPAT, NPB, NPC1, NPC2, NPDC1, NPHP1, NPHP3, NPIPB2, NPL, NPLOC4, NPM1, NPM3, NPRL3, NPTN, NPW, NPY1R, NQO1, NQO2, NR1D2, NR1H2, NR1H3, NR2C1,
NR2C2, NR2C2AP, NR2F2, NR2F6, NR3C1, NR3C2, NR4A1, NR4A2, NR4A3, NR6A1, NRARP, NRAS, NRBF2, NRBP1, NRBP2, NRDC, NRDE2, NRF1, NRIP1, NRIP3, NRL, NRTN, NSA2, NSD1, NSD2,
NSD3, NSFL1C, NSL1, NSMAF, NSMCE1, NSMCE2, NSMCE3, NSMCE4A, NSMF, NSUN2, NSUN3, NSUN4, NSUN5, NSUN6, NSUN7, NT5C, NT5C2, NT5C3A, NT5C3B, NT5DC1, NT5DC2, NT5DC3, NT5E, NT5M, NTAQ1,
NTHL1, NTMT1, NTPCR, NTRK1, NUB1, NUBP1, NUBP2, NUCB1, NUCB2, NUCKS1, NUCLEOLIN, NUDC, NUDCD1, NUDCD2, NUDCD3, NUDT1, NUDT12, NUDT13, NUDT15, NUDT16, NUDT16L1, NUDT17, NUDT18, NUDT19, NUDT2,
NUDT22, NUDT3, NUDT4, NUDT4B, NUDT5, NUDT6, NUDT7, NUDT8, NUDT9, NUF2, NUFIP1, NUFIP2, NUMA1, NUMB, NUMBL, NUP107, NUP133, NUP153, NUP155, NUP160, NUP188, NUP205, NUP210, NUP210L, NUP214,
NUP37, NUP42, NUP43, NUP50, NUP54, NUP58, NUP62, NUP62CL, NUP85, NUP88, NUP93, NUP98, NUS1, NUSAP1, NUTF2, NUTM1, NVL, NXF1, NXNL2, NXT1, NXT2, NYAP1, OARD1, OAS2, OAT,
OAZ1, OAZ2, OAZ3, OBI1, OBSL1, OCEL1, OCRL, ODAD1, ODAD3, ODAD4, ODC1, ODF2, ODR4, OFD1, OGA, OGDH, OGFOD1, OGFOD2, OGFOD3, OGFR, OGG1, OGT, OIP5, OLA1, OMA1,
OPA1, OPA3, OPLAH, OPN1SW, OPN3, OPRL1, OR2AT4, OR51B5, ORAI1, ORAI2, ORAI3, ORC1, ORC2, ORC3, ORC5, ORC6, ORMDL1, ORMDL2, ORMDL3, OS9, OSBP, OSBP2, OSBPL11, OSBPL3, OSBPL6,
OSBPL7, OSBPL8, OSCAR, OSCP1, OSER1, OSGEP, OSGEPL1, OSGIN2, OSMR, OSR2, OST4, OSTC, OSTF1, OTUB1, OTUD1, OTUD3, OTUD4, OTUD5, OTUD6B, OTUD7B, OTULIN, OTX1, OVCA2, OVOL1, OVOL2,
OXA1L, OXCT1, OXLD1, OXNAD1, OXR1, OXSM, OXSR1, P2RX4, P2RY1, P2RY10, P2RY11, P2RY12, P2RY2, P3H1, P3H3, P4HA1, P4HA2, P4HB, P4HTM, PA2G4, PAAF1, PAAT, PABIR1, PABIR2, PABPC1,
PABPC1L, PABPC4, PABPN1, PACC1, PACRG, PACRGL, PACS1, PACS2, PACSIN2, PACSIN3, PAF1, PAFAH1B1, PAFAH1B2, PAFAH2, PAG1, PAGE5, PAGR1, PAICS, PAIP1, PAIP2, PAIP2B, PAK1IP1, PAK2, PAK4, PALB2,
PALMD, PALS1, PALS2, PAN2, PAN3, PANK1, PANK2, PANK3, PANK4, PANX1, PANX2, PAPOLA, PAPOLG, PAPPA2, PAPSS1, PAQR3, PAQR4, PAQR6, PAQR8, PARD6A, PARD6B, PARG, PARK7, PARL, PARN,
PARP1, PARP10, PARP15, PARP16, PARP2, PARP3, PARP4, PARPBP, PARS2, PASK, PATJ, PATL1, PATL2, PATZ1, PAWR, PAX5, PAX8, PAX9, PAXBP1, PAXIP1, PAXX, PBK, PBLD, PBRM1, PBX1,
PBX2, PBXIP1, PC, PCBD2, PCBP1, PCBP2, PCBP4, PCCA, PCCB, PCDH12, PCDH19, PCDH7, PCDH9, PCDHB2, PCDHGB1, PCDHGB6, PCED1B, PCF11, PCGF2, PCGF3, PCGF5, PCGF6, PCID2, PCIF1, PCK1,
PCK2, PCLAF, PCLO, PCM1, PCMT1, PCMTD1, PCMTD2, PCNA, PCNP, PCNT, PCNX1, PCNX2, PCNX3, PCNX4, PCSK4, PCSK6, PCSK7, PCSK9, PCTP, PCYOX1L, PCYT1A, PCYT2, PDAP1, PDCD10, PDCD11,
PDCD2, PDCD2L, PDCD4, PDCD5, PDCD6, PDCD6IP, PDCD7, PDCL, PDCL2, PDCL3, PDE11A, PDE12, PDE1B, PDE3B, PDE4A, PDE4C, PDE4D, PDE6D, PDE6G, PDE7A, PDE8A, PDF, PDGFB, PDGFRB, PDHA1,
PDHB, PDHX, PDIA3, PDIA4, PDIA5, PDIA6, PDIK1L, PDK1, PDK3, PDLIM1, PDLIM5, PDLIM7, PDRG1, PDS5A, PDS5B, PDSS1, PDSS2, PDXDC1, PDXK, PDXP, PDZD8, PEA15, PEAK1, PEBP1, PEDS1,
PEDS1-UBE2V1, PEF1, PEG10, PELI1, PELP1, PEMT, PER1, PER2, PERP, PET117, PEX1, PEX10, PEX11A, PEX11B, PEX11G, PEX12, PEX13, PEX14, PEX16, PEX19, PEX26, PEX3, PEX39, PEX6, PEX7,
PFAS, PFDN1, PFDN2, PFDN4, PFDN5, PFDN6, PFKFB1, PFKFB2, PFKFB3, PFKL, PFKP, PFN1, PFN4, PGAM2, PGAM5, PGAP1, PGAP2, PGBD1, PGBD2, PGBD3, PGBD4, PGC, PGCKA1, PGD, PGGHG,
PGGT1B, PGK1, PGLS, PGM2, PGM2L1, PGM3, PGP, PGPEP1, PGRMC1, PGRMC2, PGS1, PHACTR2, PHACTR4, PHAF1, PHAX, PHB2, PHC2, PHC3, PHF1, PHF12, PHF13, PHF14, PHF19, PHF2, PHF21A,
PHF23, PHF24, PHF3, PHF5A, PHF6, PHF7, PHGDH, PHIP, PHKA1, PHKA2, PHKB, PHKG2, PHLDA1, PHLDA2, PHLDA3, PHLDB1, PHLPP1, PHLPP2, PHOSPHO2, PHPT1, PHRF1, PHTF1, PHTF2, PHYH, PHYKPL,
PI16, PI4K2A, PI4K2B, PI4KA, PI4KB, PIAS1, PIAS3, PIAS4, PIBF1, PICALM, PIDD1, PIERCE1, PIERCE2, PIEZO1, PIEZO2, PIF1, PIGA, PIGB, PIGBOS1, PIGC, PIGF, PIGG, PIGH, PIGK, PIGL,
PIGM, PIGN, PIGO, PIGP, PIGS, PIGT, PIGV, PIGW, PIGX, PIGY, PIGZ, PIH1D1, PIH1D2, PIK3AP1, PIK3C2A, PIK3C2B, PIK3C3, PIK3CA, PIK3CB, PIK3CG, PIK3IP1, PIK3R1, PIK3R2, PIK3R3, PIK3R4,
PIK3R6, PIKFYVE, PILRA, PILRB, PIM1, PIM2, PIM3, PIN1, PIN4, PINK1, PINLYP, PINX1, PIP4K2B, PIP4K2C, PIP4P1, PIP4P2, PIP5K1A, PIP5K1B, PIP5KL1, PIPOX, PIR, PISD, PITHD1, PITPNA, PITPNB,
PITPNC1, PITPNM1, PITRM1, PITX1, PIWIL4, PJA2, PJVK, PKD1L2, PKD2L2, PKIB, PKLR, PKM, PKMYT1, PKN2, PKN3, PKNOX1, PKP3, PKP4, PLA1A, PLA2G15, PLA2G4B, PLA2G6, PLAA, PLAAT3, PLAAT4,
PLAAT5, PLAG1, PLAGL1, PLAGL2, PLAU, PLBD2, PLCD1, PLCG1, PLCXD1, PLD1, PLD2, PLD3, PLEC, PLEK, PLEKHA1, PLEKHA2, PLEKHA3, PLEKHA4, PLEKHA5, PLEKHA6, PLEKHA8, PLEKHB2, PLEKHF1, PLEKHF2, PLEKHG2,
PLEKHG4, PLEKHG5, PLEKHG6, PLEKHH3, PLEKHJ1, PLEKHM2, PLEKHM3, PLEKHN1, PLEKHO2, PLGRKT, PLK2, PLK3, PLK4, PLP2, PLPBP, PLPP5, PLPP6, PLPPR2, PLPPR3, PLRG1, PLS1, PLSCR1, PLSCR2, PLSCR3, PLTP,
PLXDC1, PLXDC2, PM20D2, PMAIP1, PMCH, PMEL, PMEPA1, PMF1, PML, PMM1, PMPCA, PMPCB, PMS1, PMS2, PMVK, PNCK, PNISR, PNKD, PNKP, PNMA1, PNMA8A, PNMT, PNN, PNO1, PNP,
PNPLA4, PNPLA6, PNPLA7, PNPLA8, PNPO, PNPT1, PNRC1, PNRC2, POC1A, POC1B, POC5, POFUT1, POFUT2, POFUT3, POFUT4, POGK, POGLUT1, POGLUT2, POGZ, POLA1, POLA2, POLB, POLD1, POLD2, POLD3,
POLD4, POLDIP2, POLDIP3, POLE, POLE2, POLE3, POLE4, POLG, POLG2, POLH, POLI, POLK, POLM, POLN, POLR1A, POLR1B, POLR1C, POLR1D, POLR1E, POLR1F, POLR1G, POLR1H, POLR2A, POLR2B, POLR2C,
POLR2D, POLR2E, POLR2F, POLR2G, POLR2H, POLR2I, POLR2J, POLR2J3, POLR2K, POLR2L, POLR2M, POLR3A, POLR3B, POLR3C, POLR3D, POLR3E, POLR3F, POLR3G, POLR3GL, POLR3H, POLR3K, POM121, POM121C, POMGNT2, POMK,
POMP, POMT1, POMT2, PON2, POP1, POP4, POP5, POP7, POPDC2, POR, PORCN, POT1, POU2F1, POU2F3, POU3F2, POU6F1, PPA1, PPA2, PPAN, PPARD, PPARGC1B, PPAT, PPBP, PPCDC, PPCS,
PPDPF, PPEF1, PPFIA1, PPFIA3, PPFIA4, PPFIBP2, PPHLN1, PPIA, PPIB, PPIC, PPID, PPIF, PPIG, PPIH, PPIL1, PPIL2, PPIL3, PPIL4, PPIL6, PPIP5K2, PPM1A, PPM1B, PPM1D, PPM1E, PPM1F,
PPM1G, PPM1H, PPM1L, PPME1, PPOX, PPP1CA, PPP1CB, PPP1CC, PPP1R10, PPP1R11, PPP1R12A, PPP1R12B, PPP1R12C, PPP1R13B, PPP1R13L, PPP1R14B, PPP1R15A, PPP1R15B, PPP1R16A, PPP1R16B, PPP1R2, PPP1R21, PPP1R26, PPP1R35, PPP1R37,
PPP1R3C, PPP1R3D, PPP1R3E, PPP1R3F, PPP1R42, PPP1R7, PPP1R8, PPP1R9B, PPP2CA, PPP2CB, PPP2R1A, PPP2R1B, PPP2R2A, PPP2R2D, PPP2R3B, PPP2R3C, PPP2R5A, PPP2R5B, PPP2R5C, PPP2R5D, PPP2R5E, PPP3CB, PPP3CC, PPP3R1, PPP4C,
PPP4R2, PPP4R3A, PPP4R3B, PPP5C, PPP5D1P, PPP6C, PPP6R1, PPP6R2, PPP6R3, PPRC1, PPT1, PPT2, PPWD1, PQBP1, PRADC1, PRAF2, PRAM1, PRAME, PRC1, PRCC, PRCP, PRDM10, PRDM11, PRDM15, PRDM2,
PRDM4, PRDX1, PRDX2, PRDX3, PRDX4, PRDX5, PRDX6, PREB, PRELID1, PRELID2, PRELID3A, PRELID3B, PREP, PREPL, PREX1, PRH1, PRICKLE3, PRIM1, PRIM2, PRIMPOL, PRKAA1, PRKAB1, PRKAB2, PRKACB, PRKAG1,
PRKAR1A, PRKAR1B, PRKCA, PRKCB, PRKCE, PRKCG, PRKCH, PRKCI, PRKCQ, PRKCZ, PRKD1, PRKD2, PRKD3, PRKDC, PRKN, PRKRA, PRKRIP1, PRKX, PRLR, PRMT1, PRMT2, PRMT2IP, PRMT3, PRMT5, PRMT6,
PRMT7, PRMT9, PRND, PRNP, PROCA1, PROKR1, PRORP, PROS1, PROSER1, PROSER2, PROSER3, PRP4K, PRPF18, PRPF19, PRPF3, PRPF31, PRPF38A, PRPF38B, PRPF39, PRPF4, PRPF40A, PRPF40B, PRPF6, PRPF8, PRPS1,
PRPS2, PRPSAP1, PRPSAP2, PRR11, PRR12, PRR13, PRR14L, PRR15, PRR15L, PRR3, PRR33, PRR4, PRR5, PRR7, PRRC1, PRRC2A, PRRC2B, PRRC2C, PRRG1, PRRG2, PRRG4, PRRT1, PRRT2, PRRT3, PRSS16,
PRSS21, PRSS22, PRSS27, PRTFDC1, PRUNE1, PRXL2A, PRXL2B, PSAP, PSAT1, PSCA, PSD, PSD4, PSEN1, PSENEN, PSIP1, PSKH1, PSMA1, PSMA2, PSMA3, PSMA4, PSMA5, PSMA6, PSMA7, PSMB1, PSMB2,
PSMB3, PSMB4, PSMB5, PSMB6, PSMB7, PSMB8, PSMB9, PSMC1, PSMC2, PSMC3, PSMC3IP, PSMC4, PSMC5, PSMC6, PSMD1, PSMD10, PSMD11, PSMD12, PSMD13, PSMD14, PSMD2, PSMD3, PSMD4, PSMD5, PSMD6,
PSMD7, PSMD8, PSMD9, PSME1, PSME2, PSME3, PSME3IP1, PSME4, PSMF1, PSMG1, PSMG2, PSMG3, PSPC1, PSPH, PSRC1, PSTK, PTAR1, PTBP1, PTBP2, PTBP3, PTCD1, PTCD2, PTCD3, PTCH2, PTDSS1,
PTDSS2, PTEN, PTER, PTGER3, PTGER4, PTGES2, PTGES3, PTGES3L, PTGFRN, PTGR1, PTGR2, PTGR3, PTK2, PTK2B, PTK6, PTMA, PTMS, PTOV1, PTP4A1, PTP4A2, PTP4A3, PTPA, PTPDC1, PTPMT1, PTPN1,
PTPN11, PTPN12, PTPN13, PTPN18, PTPN2, PTPN21, PTPN22, PTPN23, PTPN3, PTPN4, PTPN6, PTPN9, PTPRA, PTPRF, PTPRG, PTPRK, PTRH2, PTRHD1, PTS, PTTG1, PTTG1IP, PUDP, PUF60, PUM1, PUM3,
PURA, PURB, PURG, PUS1, PUS10, PUS3, PUS7, PUS7L, PUSL1, PVR, PWP1, PWWP2A, PWWP3A, PXK, PXMP2, PXT1, PYCR1, PYCR2, PYCR3, PYGB, PYGL, PYGM, PYGO2, PYM1, PYROXD1,
PYROXD2, PYURF, QARS1, QKI, QNG1, QPCTL, QRSL1, QSER1, QSOX1, QSOX2, QTGAL, QTMAN, QTRT1, R3HCC1, R3HCC1L, R3HDM1, R3HDM2, R3HDM4, RAB10, RAB11A, RAB11B, RAB11FIP1, RAB11FIP3, RAB12, RAB13,
RAB18, RAB1A, RAB1B, RAB21, RAB22A, RAB23, RAB24, RAB25, RAB27A, RAB28, RAB2A, RAB2B, RAB30, RAB31, RAB32, RAB33B, RAB34, RAB35, RAB3A, RAB3D, RAB3GAP1, RAB3GAP2, RAB3IL1, RAB3IP, RAB40C,
RAB42, RAB4A, RAB4B, RAB5A, RAB5B, RAB5IF, RAB6A, RAB7A, RAB8A, RAB8B, RAB9A, RABEP1, RABEP2, RABEPK, RABGAP1, RABGAP1L, RABGEF1, RABGGTA, RABGGTB, RABIF, RABL2B, RABL6, RAC1, RAC3, RACK1,
RAD1, RAD17, RAD21, RAD21L1, RAD23A, RAD23B, RAD50, RAD51AP1, RAD51AP2, RAD51B, RAD51C, RAD52, RAD54B, RAD54L, RAD9A, RAD9B, RADIL, RAE1, RAF1, RAG1, RAI14, RALA, RALBP1, RALGAPA1, RALGAPB,
RALGDS, RALGPS2, RALY, RAMAC, RAN, RANBP1, RANBP10, RANBP2, RANBP3, RANBP6, RANBP9, RANGAP1, RAP1B, RAP1GAP, RAP1GDS1, RAP2A, RAP2B, RAP2C, RAPGEF2, RAPGEF3, RAPGEF6, RARA, RARS1, RARS2, RASA1,
RASA2, RASAL2, RASD1, RASEF, RASGRP2, RASIP1, RASL11B, RASSF4, RASSF5, RASSF7, RAVER1, RAVER2, RB1, RB1CC1, RBAK, RBAK-RBAKDN, RBBP4, RBBP5, RBBP6, RBBP7, RBBP8, RBBP8NL, RBBP9, RBFOX2, RBIS,
RBKS, RBL1, RBL2, RBM10, RBM12, RBM12B, RBM14, RBM15, RBM15B, RBM17, RBM18, RBM22, RBM23, RBM25, RBM26, RBM27, RBM28, RBM3, RBM33, RBM34, RBM38, RBM39, RBM4, RBM41, RBM42,
RBM43, RBM45, RBM47, RBM48, RBM4B, RBM5, RBM6, RBM7, RBM8A, RBMX, RBMX2, RBMXL1, RBPMS, RBSN, RBX1, RC3H1, RC3H2, RCBTB2, RCC1, RCC1L, RCC2, RCCD1, RCE1, RCHY1, RCL1,
RCN1, RCN2, RCN3, RCOR1, RCOR3, RCSD1, RD3L, RDH10, RDH11, RDH14, RDM1, RDX, REC8, RECQL, RECQL4, RECQL5, REDIC1, REEP3, REEP4, REEP5, REEP6, REL, RELA, RELCH, RELL1,
RELL2, RELN, RELT, REPIN1, REPS1, RER1, RERE, RESF1, REST, RETREG2, RETREG3, RETSAT, REV1, REV3L, REX1BD, REXO1, REXO4, REXO5, RFC1, RFC2, RFC3, RFC4, RFC5, RFESD, RFFL
